hsa-miR-4738-3p
Homo sapiens, Harmonizome dataset TargetScan Predicted Conserved microRNA Targets

Link: http://www.targetscan.org/cgi-bin/targetscan/vert_70/targetscan.cgi?mirg=hsa-miR-4738-3p
Set type: microRNA
Association: target gene-microRNA associations predicted using conserved miRNA seed sequences
Measurement: association by computational motif search

Genes (375):
PGM2, NHS, NCOA3, CSTF3, NDUFAF5, SYVN1, FYB2, SLC38A2, POFUT1, PTPRE, TIGD6, COPG2, SPG11, PXYLP1, COPS7B, GPR137C, RBM42, UBA2, FBXO11, FGF18, DOCK8-AS1, DCLK1, WAPL, CHTOP, CKAP2,
C8orf88, LINC01205, CXADR, PBRM1, ZNF618, PKN2, ANO6, DNM1L, MAPRE1, GABRB2, WWTR1, TRAPPC11, U2AF2, NDUFC2, RPL36A-HNRNPH2, CALB1, SLC17A7, TOB2, HNRNPH2, TUSC3, NAA15, OSER1, ANKRD12, NIT1, LRRTM3,
TNPO2, YWHAH, DIP2C, GRIN3A, TAB3, RPSA, TGFBR3, RALGPS1, EPN2, GAREM1, PCBP1, SRSF11, PCBP2, KAT7, SBNO1, DCAF12, APPL1, ELL, PCYT1B, FMR1, TLE4, NFYB, ATP13A3, CFLAR, LPCAT2,
SLC6A15, SPPL3, PDK4, H3-3B, KIF5A, MYNN, UNC5C, SH2B3, CCDC88A, SEC62, RARB, CACNA1I, PTTG1IP, HERC4, CR2, HNRNPA2B1, CREBZF, SUPT16H, SLC6A6, BRWD3, LINC03040, FAM110C, SPATA3, TBC1D12, ERGIC1,
YBX3, QPRT, TRMT1L, PIF1, KDM7A, GOLGB1, BTG1, CUL5, SYNCRIP, ING4, B3GALT2, LYRM7, PKNOX2, NRCAM, BMPR2, MIB1, RFFL, ABHD2, CTBP2, STXBP5L, PLEKHA2, FAM221B, HIF1AN, WWP2, SHISA6,
RPS6KA3, ZNF704, PRKAA2, PRPF38A, GJA1, RLF, ZC3HAV1, CDH22, PARM1, TSSK4, SNCA, CHD6, TCF12, DDN, CDSN, PPFIA3, RNF150, SRSF2, OTUD5, GPR155, HTR7, CYP21A2, ZNF148, SLC46A3, AMMECR1,
EIF4G3, SLAMF1, FLRT3, DCK, VCP, ARF1, TJP2, PIANP, VWA5B1, PPP4R3A, IL22RA1, FLI1, SOX21, SMAD5, PNMA2, FYTTD1, STC2, TIMM22, ELOA, ZCCHC14, RWDD2B, PPP2CA, IGF2BP2, MTF1, PHACTR2,
UQCRB, NLN, USP27X, ITGAL, PALD1, PTPRO, ELL2, SLC25A3, PANK1, ARRB1, PPP4R3B, RCAN1, CLTC, PAG1, AQP3, PIGW, PRPF19, CAMKV, APEX1, ATG7, ABCA1, SLC2A10, CTNND2, SIK2, ATP6V1A,
NEDD4L, UNC5B, TP53RK, THOC2, SMARCA5, EFNB3, URM1, ZBTB18, NUMBL, SSBP3, GPIHBP1, DNAJA2, DLG2, SPAG9, DORIP1, ZNF580, CAMK2B, ZC3H6, SMYD4, PBX2, CD28, NSD2, SHROOM4, CELF2, LANCL3,
TEAD3, FCGRT, PUM2, OCIAD1, UPP2, MAP2, TMBIM1, FOXP2, AGPS, EXTL3, PCSK1, KCNAB2, SMG1, CNR1, PIP4K2A, PHF13, PTBP2, BRK1, CELSR2, PAQR8, STRIP2, CIMAP1D, FBXL16, ZBED4, KLHL29,
ENAH, TNNI1, FAM163A, CTDSPL2, FOXJ2, RER1, HMGCS1, METTL8, HEXIM1, TMEM263, NSG1, MPZ, NAMPT, DPY19L4, LPP, CHMP4C, XKR6, PDE3B, SORT1, ZFP90, PRDM12, CRCP, MYSM1, NIPBL, FNDC5,
CCDC141, MGAT3, NOVA1, NETO1, FAM229B, CAMTA1, GRSF1, MICOS10, NRAS, AGPAT3, KCNE3, RBMS1, NAB1, AGFG1, PIP5K1A, NEO1, PTEN, FBXW7, AKAP5, TMEM260, CELF3, ACP7, RAP2B, C11orf58, ANTXR1,
STK40, B4GALT2, MBNL2, NOL4L, GPR153, CD86, ZNF862, SF3A1, SAMTOR, USP46, ONECUT2, FKBP4, PAPOLG, TLK1, PAPPA, FTO, ELAVL1, SEC14L5, KLF12, SAP30L, PPM1E, ANKFY1, SNN, SYNPO2, MKLN1,
ATXN7L1, SLF2, EFCAB14, CACNA1C, IKZF2, KPNA4, STX11, NR3C1, ATXN7L3B, USP31, MCUR1, CACNA1E, SOX11, ZNF516, XIAP, BCAT1, LRATD1, MYLK3, ATP2B4, NFIA, RASAL2, PTGR3, SEC63, HIC2, SEMA3G,
QKI, MMAA, KCMF1, RNF222, TNRC6B, GDF11, ARK2C, NUFIP2, LRRC58, ZMAT3, CAMKK2, NPAS3, CTDSP2, UBN2, RUNX1T1, DCC, ZBTB38, FRS2, SPRY3, CHIC1, SMCR8, PAIP2B, FAM120C, SHISAL1, GTPBP10
